# atrichia with papular lesions

Organism: Homo sapiens
Source: GenCC gene-disease validity submissions

Genes (1):
- HR (HR lysine demethylase and nuclear receptor corepressor): strong (autosomal recessive, Ambry Genetics); strong (autosomal recessive, Labcorp Genetics (formerly Invitae)) PMID:9736769 PMID:10205263; supportive (autosomal recessive, Orphanet) PMID:18709303; definitive (autosomal recessive, G2P) PMID:9445480 PMID:9463324; 1 more

Identifier: MONDO:0008847
